Set: PMC6611775-41467 2019 10873 MOESM3 ESM.xlsx-Fig 4d-Upregulated Genes FGFR3 shRNA Dox Vs Ctrl Dox FGFR3
Species: Homo sapiens
Database: Enrichr library Rummagene kinases
Study: PMC6611775
Set type: gene sets mined from supplementary tables of open-access papers
Resource: https://rummagene.com/

Genes (344):
TRIM9 PDZK1 ALPP GBP3 GPNMB TMTC2 ID1 SPINT1 BMP2 ZNFX1 UPK3B TNFSF10 SH3BGRL LYN TENT5A ZHX1 PTGER4 ABLIM3 UPK1B ABCA5 PSG7 TCF7L1 OLFML2A PTPRM HEPACAM2
EPHA4 BCAS1 SLC46A3 CRISP3 NBEA PPP1R1B CLIC3 RTP4 EYA2 TMCC3 AHR PRKCD CGN PPL NFKBIA CEACAM5 SYTL1 OPN3 PSG4 NUAK1 SNX30 MUC20 KBTBD11 MB21D2 PSG6
ABCA12 ERP27 H2AC4 MYCLP1 SNX31 SPATA17 HS6ST3 MISP VWDE PLPP3 REL TLCD2 DUSP9 SASH1 PDE8B GPR137B CYP1A1 LRG1 SORD TNFRSF1A METRNL CCDC9B TMC4 DHRS2 DKK1
SLC29A3 PCDHB14 HOXA1 GLIS2 CEACAM7 SMAGP TNFSF15 TNS1 FOXO6 PLAG1 IRF9 MYO1E PSG9 LBH MYLIP COL5A1 MPPED2 ALOX5 APCDD1 MVP PFKFB3 GAB4 BICDL2 TMEM79 SERPINF1
KAT2B MMRN2 DSC3 EFNA1 GABRP UPK1A UBE2L6 TMPRSS2 NAALADL2 MAB21L4 NCEH1 PSG1 EPYC ST6GALNAC2 GPR87 CRYBG2 PLAU PEPD CYP4B1 EGFL6 DAPL1 ID2 HPGD ITLN1 TCIM
ALPG H2AC8 MAB21L3 PSAP BBOX1 ABAT NUDT7 CDC42EP3 HOXA5 PSG3 OLR1 CLDN23 SELENOP SQOR FAM78A RASSF2 RNF128 ADM UBL3 CYP2F1 SCNN1B DAPK2 SVIL RAB33B FOXO4
CEACAM6 SYTL5 KRT15 FYB1 MSMB ID4 BIK SEMA3E MUC15 NEBL RALGAPA2 EMX2 PIK3C2B MBIP ENPP5 ST3GAL1 SELENOW MEIS1 IFIT1B CYRIA TSPAN8 FGD4 TMEM140 STARD5 LMO4
GGT6 FOLR1 AOC1 RIPK4 PWWP3B ST6GALNAC1 SYBU TP53INP2 UCP2 MBOAT1 ATL1 PCK1 CD55 MX2 SLC12A6 SORBS2 SLC35A1 PBX1 VGLL3 VSIR SEMA5A RNASE4 AGR3 SRD5A3 RHPN2
BAMBI PLA2G2A CEACAM1 JDP2 CTSS LY6D OPTN TRIM16 GDPD3 PLPP1 GLRX PRR15L NCF4 SORCS2 TLR3 CLDN8 MGAM CPQ CCDC69 F5 CCDC80 COL18A1 BPGM SLC39A2 BST2
ZNF436 SP6 HSD11B2 MUC16 ITLN2 IL1RN SPOCK1 FRK RAPGEF4 IRAG2 GBP1 TBC1D9 GPD1L ARRDC3 PLEKHG1 EDN1 POGLUT3 TJP3 ACVR2A SPTLC3 SMIM5 RHOV LAMB3 SLITRK6 ENPP4
ASS1 MUC1 ELF3 CYBRD1 ID3 CTSB GBP2 GNG4 SYTL2 MAN1A1 TIMP2 TGFBI FAM110C SAMD9L GRHL3 IGFBP3 LRATD1 CASQ1 ATP1A4 DBP RAB36 TRIM31 PDZK1P1 CFD TRANK1
CLCA4 SGMS1 VTCN1 ANXA9 ALPI SPAG17 CALCOCO1 GAB2 SIDT2 LURAP1L DNAJC28 MAFB MX1 RASSF5 UPK2 PSCA TRIM16L SCNN1G NTN4 RHPN2P1 ZNF185 COL4A4 SLC17A5 PLEKHF2 CPEB4
ATP6V1B1 DEGS2 FGD3 DUSP10 ALDH3B1 MYCL CYP2F2P PSG8 IL1R1 ANKS1A HCFC1R1 H2BC5 TIMP3 KCND2 COL12A1 DNAJB2 POU2F3 BPIFB1 ATP2B4 IGFBP2 PPP1R3B GCLC PLEKHS1 PROC BDKRB2
TLE2 PCYOX1 OSR2 ABCG1 SULT2B1 CNOT12 ARL6IP5 SGPP1 EFEMP1 SOWAHA IFIT1 FLRT3 MTUS2 SERPINB2 ARHGAP42 GKN1 NDRG1 AKTIP CYP4F3
